PLCZ1 (Homo sapiens): relations recorded in MSigDB transcription factor motif sets

PLCZ1 has its expression controlled by ATF3; ATP12A; REPIN1.